Organism: Xenopus tropicalis
Source: Gene Ontology annotations
Aspect: molecular function
Evidence codes: IEA electronic annotation

Genes annotated directly (4):
- gabra1 (gamma-aminobutyric acid (GABA) A receptor, alpha 1): contributes to, IEA
- gabrg2 (gamma-aminobutyric acid (GABA) A receptor, gamma 2): contributes to, IEA
- gabrp (gamma-aminobutyric acid (GABA) A receptor, pi): enables, IEA
- XB5799637 (provisional ortholog of gamma-aminobutyric acid type A receptor subunit pi): enables, IEA

GO term: GABA-gated chloride ion channel activity
Enables the transmembrane transfer of a chloride ion by a channel that opens when GABA has been bound by the channel complex or one of its constituent parts.
Identifier: GO:0022851
Parent terms: is a chloride channel activity; is a transmitter-gated monoatomic ion channel activity; is a ligand-gated monoatomic anion channel activity
